microRNA set: chr16 15134075 15155002
Species: Homo sapiens
Database: miEAA, miRBase Cluster precursor

microRNAs (2):
- hsa-mir-3180-4
- hsa-mir-6511b-2
